microRNA set: GO0045359 positive regulation of interferon beta biosynthetic process
Species: Mus musculus
Database: miEAA, miRWalk GO mature

microRNAs (4):
- mmu-miR-15a-5p
- mmu-let-7e
- mmu-miR-425-5p
- mmu-let-7e-5p
